Organism: Homo sapiens
Source: Harmonizome dataset MotifMap Predicted Transcription Factor Targets
Set type: transcription factor
Association: target gene-transcription factor associations predicted using known transcription factor binding site motifs
Measurement: association by computational motif search

Genes (1245):
LINC00678, EMC8, MIR140, EZH1, CORO1B, TMBIM6, BEX1, TCERG1, MYB, PRCC, OGDH, TDP2, KRT17, OTUD6B, TPRN, CNFN, ZCCHC2, CEP41, MSRA, RGL1, SYNJ2-IT1, ZNF335, SEC61B, ALAS1, PRSS57,
DCDC1, CAMK2N1, SCP2D1, MIR3142, MPP4, B9D1, CNTRL, ST6GALNAC5, PDE4B, CSF3R, MATR3, MYOZ3, NCKIPSD, MTUS2-AS1, NEMP1, PNOC, RAPGEF3, SMAD7, PLEKHG1, CD244, TMOD4, KANK1, SLC29A1, CDH6, PIAS2,
ATP13A3, COL6A6, PGM5, SSX6P, ZMIZ1, CCNB3, VSIG2, SPATA12, DOT1L, PFDN2, CFAP410, SPATS2L, POLK, LINC00251, PROM2, CARD11, KATNBL1, CYP2W1, PPP1R27, SGPP2, MAPK3, ITPR2, ETS1, RTN4, TKT,
SLC44A2, PHLDB2, NAA20, HPDL, CRYZL1, FANCB, TMEM120A, SH2D6, ATG10, LIX1, ACP6, ICAM5, PCDH10, SLC25A10, LTBR, MFAP4, MIR4761, NTF3, MDH1, FLT4, FOSB, HOXD12, BLOC1S5-TXNDC5, PHEX-AS1, SDK1,
TTC39A, USP3, PLXNA1, HMCN1, MIR711, SSTR4, CLXN, FANCE, GNAI2, MLLT11, CDC50CP, MPZ, ENO3, SPSB4, SCAMP1, SPTBN1, TRIQK, NR1I3, LRCH4, SSBP1, BCORL1, LRRC38, TRIM21, NRP1, C14orf93,
ANKHD1, NUPR1, POGZ, CFAP161, PLEKHA5, ASB16, KCNK4, CNTFR, LRRC40, PSMA4, PROKR1, FAM13A-AS1, BBS9, ZCWPW1, TTI2, ZNF384, PRRG4, EXOC6, PHACTR3, KANK3, ABCA13, NRXN3, CPA3, ITGA2, VRK2,
RNF224, GARIN1A, SLC6A17, MLLT6, ZC3H18, CORO1A, DEFB133, GPX2, CLPX, NRSN2, TRMT10A, TMEM79, TECTA, STK35, PPP1R35, FAM124A, HERC1, SLC6A2, WASHC4, DDX42, KRT18, RNF157-AS1, ENTPD5, CD72, AMIGO1,
MYO1G, DICER1, ARL5C, TSC22D3, MIR548T, ARFGAP2, ACAP3, SLC13A4, HDGF, FKBP3, MIR4743, TMCO4, CARMIL2, ETF1, RAB5C, LRP4, KHSRP, JMJD7, BTBD19, TRAF3IP2, SERPIND1, EIF5B, TRIM66, ZNF185, CORO7-PAM16,
SPATA8, STOML3, SQOR, HSPB1, SPTBN4, TEK, DNASE2B, OPALIN, F3, H3C4, FAM149B1, LIN28B, ATXN8OS, POLA1, GALR1, CCDC116, IL13RA1, WDR1, TNFAIP2, ERMP1, CLCNKB, JMJD7-PLA2G4B, LOC389332, SLC18A2, SIN3B,
ZMYM6, TTN, STRADA, NBEA, IGF2, FER1L4, ADPRM, SUMF1, TRDC, LOC400620, MIR4301, NCK1, SLC4A3, ZNF503-AS2, CLK3, VPS33B, PPP1R13L, PCBP2, GBP2, SPMIP6, DLGAP4, SLC14A2, LSM14B, BHMT, FCGR2C,
GJA8, PART1, SEPTIN8, NOMO1, MICAL2, UBE2B, COA8, BRD2, PTCH1, MIR761, CD34, S100A3, HMGB2, GPSM3, PITHD1, FLJ16124, CDRT7, PPARG, COL26A1, MMAA, MAB21L2, PEG10, RLIG1, SENP8, KIAA1671,
SGK2, MS4A12, HDAC8, NUMA1, ESYT3, TNFRSF11B, GSDMA, FSTL1, PACS1, HPS1, POLR2H, LIN9, MIR4707, PAX2, SHPK, ESCO1, LINC00870, MICOS10P1, FUT9, RAP1A, MICAL3, CAPN3, MIR4660, FTSJ1, HOXC6,
NSFL1C, ALOX5AP, IQSEC2, PAK3, SNORD59B, PIGC, DLL3, TEX264, PTPRVP, EXOSC9, SLC22A12, EPB41L2, LOXL1, DENND5B-AS1, WRAP53, PXDN, FBL, ZXDC, TVP23C, MIR4314, C21orf58, DIAPH1, MIR548H3, DDX19A, OR10G8,
ALDH3B1, TNFRSF1A, PADI6, MGC20647, LOXL2, H1-9P, NPHP4, SASH3, CRY2, DMGDH, ITSN2, POPDC2, CA3, NFKBIB, SPATA46, S100A4, NGEF, LINC01699, PLAUR, RIOX2, KREMEN1, SPATA6L, ZNF618, DIAPH3, CCDC140,
DUOX1, NEK10, ZDHHC5, STX12, NT5C3B, SNORD90, ALDH1L1, MSS51, OR2B11, PTPRG, AEBP2, ITGBL1, ZNF2, GRIA3, VWA5B2, MIR1281, PGBDF, PPME1, DFFB, CKAP2, BCL6B, MIR4315-1, PPP5C, ZIM2, MRPS18A,
LYSMD3, GDF3, RFX3, ROR2, ADD2, TTL, GABRD, LPCAT3, SPATA13, CD79B, MATN4, PIM1, MIR448, MIAT, MIR559, GNAS, HDGFL2, HMBOX1, SLC39A1, SOCS3, MIR129-1, POLL, GORASP2, EEF1E1, DIP2B,
ZNF407, ARHGAP23, PRAM1, CDH23, CEP250, GALNT17, CD81, KLHL2, AKAP7, PLIN1, CERS2, H4C16, TANC1, CHN2, ZFTRAF1, KRT27, FOXO3, LRP1, CXXC5, CSNK1G3, KASH5, OIP5-AS1, IGFBP2, QTRT1, OMG,
FBP1, TAS2R16, SRF, NUP188, NPPC, BCCIP, SERPINB2, IGSF21, CACNA1C, FAM163A, MT-TA, ATP9B, CMPK1, ARSA, DUSP15, BIRC6, SWAP70, SNRPB, ANO4, COG1, FER, CES4A, CYTH4, MRS2, ADCY5,
PLXNB1, KCNK18, MROH7, ERCC4, BACH1, KCTD17, PCNX4, BMP8B, PTPN2, YTHDF1, STXBP6, RSPH14, GHR, HOXC4, CCDC7, VWA2, MRTFA, MIR1244-2, SBF2, FBLIM1, PLCB2, RAMAC, UNC5D, ZBTB40, MIR1277,
TRIB1, SIDT2, PDS5B, ZSCAN26, ATXN7L1, KLF17, PPIA, SH3PXD2A-AS1, TRAM2, SPIN1, HOTAIRM1, CCDC149, WSB1, TNFRSF13C, SIGLEC1, MIR3940, ATXN7, FIBP, TRABD2B, RIIAD1, TRIML2, FBXO4, ADAMTS14, MIR139, KDM8,
COL6A3, CHMP4A, TAC3, DACT3-AS1, PPP1R13B-DT, PLEKHB1, EML6, ZFYVE26, MIR181A1HG, ACTL9, GTF2H4, RPL13AP20, GDF5-AS1, TKFC, NMI, TMEM216, DDA1, KIF3B, SH3GL3, OXNAD1, TAFA3, MYO1A, LDLRAP1, TRPM7, MIR5189,
GBX1, FNDC1, COQ8B, JAG1, ABCC13, FUNDC2P2, MED24, ARPP21, ASPA, MMS19, SLC16A2, UNC5B, RPL34, TBC1D16, HGS, CBX8, CAMTA1, TFAP2D, ZBTB7C, HSF5, WFDC8, CLEC16A, TSC2, ADAMTS3, ATP8B1,
GDPD2, PPFIA2, KLK15, FAM177B, PLCD4, HOXB9, RNASE6, KDM5B, RFX7, MED26, PLEKHG2, SAMD13, TSHZ3, PPARGC1B, MLLT10, KRTAP3-3, DDIT4, COL12A1, LEP, ZBTB38, GUCY1B1, APOA4, GNB3, S100A9, LONRF3,
MAPT, PDE4D, APOB, FOXP3, CFL2, EN1, SNORD17, TFR2, CARMIL1, NAV1, KRT15, CELSR3, SNORA78, AGBL4, RABGAP1L, LGSN, KLHL12, CDC123, THY1, CCDC136, USP42, TENM2, DHRS9, CAMK2A, MBNL2,
IDS, SPINDOC, LINC00609, MLF2, TMEM120B, BUD13, MAP3K4, SHOX2, OR10G9, RAMP1, TGFB3, CSF2RB, CUBN, SAFB2, NPAS3, VEGFA, MUTYH, LRRTM2, FBXL15, KCNJ1, TOMM22, CDKAL1, MAP3K8, ZFP2, HK1,
SMC5, CASP2, VILL, CSRP3, TMEM94, GPR61, DHRS11, DAW1, NYAP1, GFRAL, SOCS5, KRT33B, RBFADN, FRAS1, TAS1R2, PIGT, NONO, TMEM260, PM20D1, A4GALT, APOC1, CASP8, GJB4, GOLT1B, CSMD3,
SLC10A3, KIAA1217, DPF2, PPP2R5E, IRF9, MIR3622A, TBC1D30, FSTL4, CYBB, TMPRSS4, RARA, CCDC198, STARD10, INPPL1, ITGB4, TRAIP, RAB33A, TSPOAP1-AS1, IL16, PACC1, DZIP1L, RUSF1, PARVB, PTPRF, MPZL1,
SLC23A3, MED6, MIR4322, ARHGAP30, HAUS6, STYXL1, PLD1, HSD17B1, YLPM1, NKG7, KRT7, EPS8L1, B3GNT2, KCNC1, MIR4261, SYCN, OR10G4, CCDC167, CHRM5, TUBB2A, LCA5, SH3RF2, FAM181B, OSBPL9, ANKHD1-EIF4EBP3,
CTNND1, CLSTN3, MCF2L2, CCDC30, MMP11, SH3PXD2A, CYP7A1, FAM217A, PRSS35, DAXX, PER1, SOWAHD, YIF1B, CDC25B, BOC, TSEN2, RPS16P5, FOLR1, SIRAL2, NUDT5, NALCN, IGFBP1, MIR5688, MARCHF3, AFG3L2,
FLACC1, ST8SIA3, SPINK7, MIR548A2, TMEM253, B3GALT5, LOC388813, ADM2, PHLDB1, ITSN1, LIN52, HACE1, EGFLAM, USP8, SMYD5, TBC1D12, PRELID2, FXYD6, ERBB2, ECM1, CUX2, FRZB, CACTIN-AS1, DHX9, FNDC10,
KIRREL3-AS3, SYCP2L, USP1, DVL2, ZNF488, CNTNAP4, TLX3, PTPRR, HNRNPA1, COL17A1, LOC286359, WT1, IQGAP1, CCL8, CLYBL, HDAC10, RAPGEF4, RPF2, SLC32A1, SYN2, TMEM185A, MLYCD, SMAD1, PHYHD1, GMPPA,
PLA2G4B, CRB2, KIRREL3-AS2, SRGAP3, TRAPPC1, TWIST1, FMNL1, KDM2A, TNFSF10, GLP2R, CNOT6, AKAP1, PARP11, CCDC106, GRAMD2B, ORAI3, RASSF5, CSRNP3, PLEKHG3, HRAS, RPS15A, CAVIN1, PLK3, STAT4, SYNE3,
SMG6, MIR548B, SLC6A9, DMD, SPAG17, MSMB, CIAO2B, SH2D2A, PPFIA4, RPUSD3, VCL, ZC3H12A, MPG, AFF1, SOX5, GALM, ENTPD7, CTNNA2, RASSF3, CELF2, HNF4A, KAZN, RPRD2, RINT1, SDSL,
MRPL2, CBX6, FGD4, MAPRE3, NPC1, DRC2, SIGMAR1, TFG, MIR4696, CISH, RGS3, ERLN, BGLAP, HGF, KLHL35, CZIB, TCF23, RBBP8, GPR171, TREML1, ASXL3, RAB25, PLEK, KIAA0753, SNORD112,
SIPA1L3, SLC6A1, PRDX5, GREM1, CPNE5, DTHD1, SCARB2, MAPK8IP1, WDR59, BDP1, ZFP69, ZNF621, VAMP1, UBR2, MIR5700, CNRIP1, DCPS, TMEM92, RPS6KA6, MIR497, TNRC18, SNAPC1, HIPK1, OVOL1, TCEAL5,
ZDHHC19, SLC17A4, EIF2B5, CYYR1, MIOX, GSDMD, RPS6KL1, IQCF1, TTC22, TLE1, BKGD, PPP1R8, ZSWIM9, ABCC3, CDH4, NME9, EFHC1, INPP5J, BUB1B, MIR548AA2, NRG1, NR2F2-AS1, PLCXD3, CCM2, FHOD3,
H1-7, TRERF1, RAB22A, MIR217, LOC100289092, GHRLOS, DPCD, MIR548D2, NTRK3, ZP3, ELOVL2-AS1, DPF3, PPP2R3A, FAM180B, SMAD6, ZYX, DORIP1, SERPINA10, SLC24A2, VEPH1, AKAP13, HCRTR1, ESPNL, CR1, MYO1B,
SEC31B, FGD1, MID1, AP1G2, CDC42EP4, ADORA2B, PNPLA7, CELA2A, XTBD1, POLD1, MAN1C1, PDLIM2, TXNDC5, SCARA5, CMC2, TSEN15, IL19, PTGS1, SMIM18, SLC39A6, LTBP4, RNU4ATAC, ZNF444, IQCJ-SCHIP1, CLNK,
CST3, CRYBG1, BRSK2, HDAC5, DHX30, C5orf24, PGAP1, MIR10A, RBM27, PSMB8, EXO1, ARHGEF16, WFDC2, VRTN, KCNJ14, MTHFD1L, RELCH, MIR4434, BMPER, OPRL1, NUDT12, EEIG1, TAMALIN, FDXR, SFXN1,
CHCHD1, OOEP, EPX, TNP1, ARHGAP36, IDO2, MIR216B, GGTA1P, CCDC85A, TASOR, BICD1, TENT5C, SNORA61, CHRNB1, TRIO, HLA-DMA, PODXL, KMT2E, SPG7, ABCD3, LOC349160, B4GALNT3, ITGB3, CPQ, AHSG,
SRRM3, CFAP157, F2R, COL14A1, CCDC22, NR3C2, OTULINL, IL5, KRT83, PROM1, MIR16-2, PEX1, FBXO11, ZNF574, ABCC5, AP1S3, FCGR2B, ZEB2, MIR3677, MIR4681, OR1N1, REM1, EWSAT1, ANKFN1, SFTPD,
KLC1, SLC7A8, H6PD, BAIAP2, SEC11C, HOXC5, LGI4, APCDD1L-DT, SCN5A, MIR375, CD226, FAM13A, CIMIP2B, MUM1, USP21, STEAP3, THADA, TLCD3B, KCTD21, ZNF568, C5orf58, PPP4R1L, MATN2, PTK7, MIR627,
RBSN, GSKIP, MIR345, FBRS, TYRO3, NXN, IQCJ, FAM181A, SCO1, FGF18, AKAP6, LOXL3, CRMP1, RAB8A, LOC644961, PRMT8, MIR33B, SEL1L, NHERF1, MBD4, API5, BCL11A, CNN2, PRXL2A, MIR3124,
RFESD, LIMS1, TRIP12, LINC00327, TUBB4B, CDHR1, OR9I1, MAGED2, LOC642846, YIF1A, PHF20L1, DSCAML1, ZNF576, SOX4, SPINK6, NALF2, LAPTM4A, RPL29, DPP3, RGMA, APC, TAF1D, PTPRS, FGF14-IT1, ARPIN-AP3S2,
EEIG2, FANCI, CAP1, AP3S2, MIR4651, ABCF3, SLC37A1, NEAT1, ARHGAP24, CCDC160, RXFP3, WFDC3, PRUNE1, APRG1, FAM135B, NOMO3, TMEM254, MAP3K12, SGCD, SEPTIN9, ATXN2L, NFE2L1, BORCS8, PDGFRA, DCXR,
ACTR2, FAM234A, PSMB10, KCNJ9, BLTP3A, PLOD2, LAD1, PTDSS1, DNASE2, VPS4B, FANCD2OS, SNORA67, LDB3, NIN, HLF, CCSER2, SLC9C1, KDM5C, EVA1A, SNCG, ZFAT, SNX33, ING1, DCX, SNORD92,
ENSA, GIGYF2, SOCS6, SETD4, SMARCD3, FAM227B, SREBF1, PIK3CG, KCNMB2, EIF1, WDR6, PGA3, AEN, PADI3, MRPL12, MRPS22, CALHM6, CLN6, LRAT, LSP1, KLK9, REV3L, PHACTR4, FAM170B-AS1, CSRP1,
C8orf34, XRCC4, PRR4, C20orf173, PHOSPHO2, CACNA1E, DBF4, SLC22A11, WDR37, RTN3, BARX1, LOC283299, ST14, KRTAP21-1, PANK2, ZNF567, GAREM2, ADRA1A, SSTR3, VCP, RHEBL1, TBATA, FADS3, MIR5188, C6orf89,
SETD3, GPR161, ACTR1B, MMP27, PRORP, EIF2B2, KIF13A, GPAM, HLA-DQB1, EPN3, WDR26, ADGRG5, HNRNPK, IL1R1, SYNGR1, MEGF9, BPTF, PNCK, AGTRAP, DNAH12, ACO1, MAP2K6, ALOX12P2, C1orf94, ZBED11,
NAAA, C10orf55, SLC48A1, PLA2G4F, PRDM13, ALPL, KLHL3, DTD1, LOC148709, MORC3, HACD2, AGRP, RAP2A, CFAP95, HIBCH, RGS7, CROCC, OSBPL2, EFCAB14-AS1, BPIFB3

Gene set: Lyf-1
IKAROS family zinc finger 1 (Ikaros). This gene encodes a transcription factor that belongs to the family of zinc-finger DNA-binding proteins associated with chromatin remodeling. The expression of this protein is restricted to the fetal and adult hemo-lymphopoietic system, and it functions as a regulator of lymphocyte differentiation. Several alternatively spliced transcript variants encoding different isoforms have been described for this gene. Most isoforms share a common C-terminal domain, which contains two zinc finger motifs that are required for hetero- or homo-dimerization, and for interactions with other proteins. The isoforms, however, differ in the number of N-terminal zinc finger motifs that bind DNA and in nuclear localization signal presence, resulting in members with and without DNA-binding properties. Only a few isoforms contain the requisite three or more N-terminal zinc motifs that confer high affinity binding to a specific core DNA sequence element in the promoters of target genes. The non-DNA-binding isoforms are largely found in the cytoplasm, and are thought to function as dominant-negative factors. Overexpression of some dominant-negative isoforms have been associated with B-cell malignancies, such as acute lymphoblastic leukemia (ALL). [provided by RefSeq, May 2014] (NCBI Entrez Gene Database, 10320)
